# PE(22:4(7Z,10Z,13Z,16Z)/20:4(8Z,11Z,14Z,17Z))

Organism: Homo sapiens
Source: Harmonizome dataset HMDB Metabolites of Enzymes
Set type: metabolite
Association: protein-metabolite associations by manual literature curation
Measurement: association by literature curation

Genes (42):
- PLD4 (phospholipase D family member 4)
- PEBP1 (phosphatidylethanolamine binding protein 1)
- ATP11C (ATPase phospholipid transporting 11C (ATP11C blood group))
- NAPEPLD (N-acyl phosphatidylethanolamine phospholipase D)
- PLSCR3 (phospholipid scramblase 3)
- PLSCR4 (phospholipid scramblase 4)
- ATP10B (ATPase phospholipid transporting 10B (putative))
- PLSCR5 (phospholipid scramblase family member 5)
- ATP8B3 (ATPase phospholipid transporting 8B3)
- PLA2G4A (phospholipase A2 group IVA)
- ATP8B4 (ATPase phospholipid transporting 8B4 (putative))
- ATP11B (ATPase phospholipid transporting 11B (putative))
- ATP10D (ATPase phospholipid transporting 10D (putative))
- PLD2 (phospholipase D2)
- ABHD4 (abhydrolase domain containing 4, N-acyl phospholipase B)
- PLA2G6 (phospholipase A2 group VI)
- PLD3 (phospholipase D family member 3)
- ATP9A (ATPase phospholipid transporting 9A)
- PISD (phosphatidylserine decarboxylase)
- PEBP4 (phosphatidylethanolamine binding protein 4)
- PLTP (phospholipid transfer protein)
- ATP8B1 (ATPase phospholipid transporting 8B1)
- PLD1 (phospholipase D1)
- PLA2G2E (phospholipase A2 group IIE)
- CEPT1 (choline/ethanolamine phosphotransferase 1)
- PLA2G2F (phospholipase A2 group IIF)
- PLA2G3 (phospholipase A2 group III)
- PLA2G4B (phospholipase A2 group IVB)
- PLSCR2 (phospholipid scramblase 2)
- PLSCR1 (phospholipid scramblase 1)
- ATP11A (ATPase phospholipid transporting 11A)
- ATP8A1 (ATPase phospholipid transporting 8A1)
- PEMT (phosphatidylethanolamine N-methyltransferase)
- PLA2G5 (phospholipase A2 group V)
- PLA2G2D (phospholipase A2 group IID)
- SELENOI (selenoprotein I)
- PLA2G10 (phospholipase A2 group X)
- ATP8B2 (ATPase phospholipid transporting 8B2)
- PLA2G12B (phospholipase A2 group XIIB)
- ATP8A2 (ATPase phospholipid transporting 8A2)
- ATP10A (ATPase phospholipid transporting 10A (putative))
- PLA2G1B (phospholipase A2 group IB)

Link: http://www.hmdb.ca/metabolites/HMDB09597
